vasodilation
Danio rerio, ZFIN single-gene phenotypes, by affected structure or process

An increase in the internal diameter of blood vessels, especially arterioles or capillaries, due to relaxation of smooth muscle cells that line the vessels, and usually resulting in a decrease in blood pressure.

Identifier: GO:0042311
Synonyms: positive regulation of blood vessel size; vasodilatation
Parent terms: is a blood vessel diameter maintenance
Aspect: biological process

Genes whose perturbation gives this phenotype (1):
- acta2 (actin alpha 2, smooth muscle): (increased occurrence) WT + MO1-acta2 ZDB-PUB-160220-3
